Organism: Homo sapiens
Source: miEAA, NPInter precursor

microRNAs (2):
hsa-mir-216b, hsa-mir-30c-1

microRNA set: LIMD1-AS1
